U2-type spliceosomal complex
Danio rerio, Gene Ontology annotations

Any spliceosomal complex that forms during the splicing of a messenger RNA primary transcript to excise an intron that has canonical consensus sequences near the 5' and 3' ends.

Identifier: GO:0005684
Synonyms: major (U2-type) spliceosomal complex; major spliceosomal complex
Parent terms: is a spliceosomal complex
Child terms with annotated genes: commitment complex (4); U2-type prespliceosome (8); U2-type precatalytic spliceosome (7); U2-type catalytic step 1 spliceosome (6); U2-type catalytic step 2 spliceosome (7); U2-type post-mRNA release spliceosomal complex (1); U2-type post-spliceosomal complex (1)
Aspect: cellular component
Evidence codes: IBA biological aspect of ancestor; IDA direct assay; ISS sequence or structural similarity

Genes annotated directly (7):
- bud13 (BUD13 homolog): part of, IBA
- cwc22 (CWC22 spliceosome associated protein): part of, IBA
- ddx46 (DEAD-box helicase 46): part of, ISS
- sf3b3 (splicing factor 3b, subunit 3): part of, ISS
- snrpe (small nuclear ribonucleoprotein polypeptide E): part of, ISS
- srrm4 (serine/arginine repetitive matrix 4): part of, IDA PMID:30833759
- yju2b (YJU2 splicing factor homolog B): part of, IBA

Further genes annotated to more specific terms (23):
snrpg, cwc15, eif4a3, si:ch211-114c17.1, u2af2a, lsm7, syf2, rbm8a, smu1a, cwc27, tfip11, bcas2, sf3b1, yju2, rbm22, prpf39, crnkl1, casc3, prpf18, luc7l, prpf31, snrpc, prpf38a
